Organism: Homo sapiens
Source: Gene Ontology annotations
Aspect: molecular function
Evidence codes: IBA biological aspect of ancestor

Genes annotated directly (1):
- DUSP19: enables, IBA

GO term: JUN kinase phosphatase activity
Catalysis of the reaction: JUN kinase serine/threonine/tyrosine phosphate + H2O = JUN kinase serine/threonine/tyrosine + phosphate.
Identifier: GO:0008579
Parent terms: is a protein tyrosine/serine/threonine phosphatase activity
